Guide to Pharmacology Chemical Ligands of Receptors
Organism: Homo sapiens
Source: Harmonizome
Chemical ligand-receptor interactions curated by experts

CPI-203: BRD4
cinnamic acid: HCAR2, PMVK
  A monocarboxylic acid that consists of acrylic acid bearing a phenyl substituent at the 3-position. It is found in Cinnamomum cassia. (Chemical Entities of Biological Interest Ontology, CHEBI_27386)
FTI 276: FDFT1
sorafenib: DDR2, RET
eplerenone: NR3C2
  A steroid acid ester that has formula C24H30O6. (Chemical Entities of Biological Interest Ontology, CHEBI_31547)
oxybutynin: CHRM1, CHRM2, CHRM3
  An acetylenic compound that has formula C22H31NO3. (Chemical Entities of Biological Interest Ontology, CHEBI_7856)
escitalopram: SLC6A4
docosahexaenoic acid: FFAR1, RXRA, TRPA1
  Any C22 polyunsaturated fatty acid containing six double bonds. (Chemical Entities of Biological Interest Ontology, CHEBI_36005)
L-163 101: AGTR1
teduglutide: GLP2R
  A 33-membered polypeptide consisting of His, Gly, Asp, Gly, Ser, Phe, Ser, Asp, Glu, Met, Asn, Thr, Ile, Leu, Asp, Asn, Leu, Ala, Ala, Arg, Asp, Phe, Ile, Asn, Trp, Leu, Ile, Gln, Thr, Lys, Ile, Thr and Asp residues joined in sequence. A glucagon-like peptide-2 receptor agonist used for the treatment of short-bowel syndrome. (Chemical Entities of Biological Interest Ontology, CHEBI_72305)
ONO-AE3-208: PTGER3, PTGER4
2-(3-phenoxyphenyl)-1-phosphonatoethane-1-sulfonate: FDFT1
MK-212: HTR2A, HTR2B, HTR2C
4-hydroxy​tamoxifen: ESR1, ESR2, ESRRG
fluvastatin: HMGCR
naringin: SLCO1A2
SNAP-5114: SLC6A13
molindone: HRH1, HTR2A
MRS5151: ADORA1, ADORA2A, ADORA3
Ga-DOTA-TOC: SSTR2
cetirizine: HRH1
  A member of the class of piperazines that is piperazine in which the hydrogens attached to nitrogen are replaced by a (4-chlorophenyl)(phenyl)methyl and a 2-(carboxymethoxy)ethyl group respectively. (Chemical Entities of Biological Interest Ontology, CHEBI_3561)
ONO-8711: PTGER1, PTGER3, TBXA2R
perindopril: ACE
  An alpha-amino acid ester that is the ethyl ester of N-{(2S)-1-[(2S,3aS,7aS)-2-carboxyoctahydro-1H-indol-1-yl]-1-oxopropan-2-yl}-L-norvaline (Chemical Entities of Biological Interest Ontology, CHEBI_8024)
dibutyl phthalate: TRPA1
indomethacin: PPARG, PTGDR2, SLC46A1
loperamide: OPRM1
  A synthetic piperidine derivative, effective against diarrhoea resulting from gastroenteritis or inflammatory bowel disease. (Chemical Entities of Biological Interest Ontology, CHEBI_6532)
fasiglifam: FFAR1
AMTB: TRPM8
NPC-349: BDKRB2
MS436: BRD4
